Set: mef cell
Species: Homo sapiens
Database: Harmonizome dataset TISSUES Text-mining Tissue Protein Expression Evidence Scores
Description: Mouse embryonic fibroblast cell line. (BRENDA Tissue and Enzyme Source Ontology, BTO_0002572)
Set type: tissue
Association: protein-tissue associations from automated text-mining of biomedical literature
Measurement: association by text-mining

Genes (208):
NUDT16, ATG5, VPS26B, ANKRA2, VPS26A, DHX36, JDP2, EIF2AK4, EHD1, BAZ1B, HIPK2, TOP1MT, STAG1, PIN1, NEK7, MSRB3, SPRY3, OMA1, EIF2S1, DCP2, AKT1, GCLC, EAF2, CREB3, VPS29,
MDM2, STUB1, XRCC6, ENOX2, ARRB2, SNX2, NCKIPSD, AHR, SUV39H1, NEK6, ATG7, INPPL1, RELA, UIMC1, LCOR, SNX1, LDLR, TUBA1B, PROM2, MFAP5, TP53, POLG2, VPS35, PITPNA, RPL11,
HUS1, HCLS1, CREB3L4, DPPA3, ATF3, TGM2, ATF4, SESN2, GALNT12, AKT2, TUBA1C, SMARCA5, SETD7, RIPK1, PDZD2, CRTC2, PRKN, RAD17, SIAH2, HDAC6, AHNAK, DDIT3, SMAD7, PIWIL2, FADD,
REV1, EIF2AK3, SENP1, APOL1, RRM2B, MFF, ARHGAP32, RIPK3, ARRB1, ICMT, POLB, WNT8B, S1PR4, PSEN1, STIM2, APLP1, AHRR, PARP2, BECN1, FPR1, SIN3A, DNMT3A, NRIP1, SMAD2, KLF4,
FUT4, TRIM24, ST13, IRS1, CARM1, MELTF, DKK2, REV3L, AKAP12, HDAC9, TAB1, CITED2, SIAH1, CASP8, HDAC2, ATF1, H6PD, BHLHE41, DNAJA1, H2AX, SIRT1, CXCL1, RIGI, GADD45A, MED12,
OSMR, DLX3, HIF1A, HSF2, SRC, HSF1, PSIP1, CREBBP, MAPK8, DDIT4, DDAH1, MECP2, ATG12, TWNK, PRC1, ZHX2, MTOR, PDPK1, ULK1, H3-7, PRDX3, MAVS, H3-3A, H3-3B, WIPF2,
ERCC5, EPS15, JAK1, PRMT1, GBX2, TBX2, DNM1L, SRF, HDAC5, UCN3, PRKDC, NFE2L2, PARP1, PLK4, CREB1, BTG2, UGP2, B4GALT5, CYP1B1, CASP10, E2F3, HDAC1, GCLM, HTRA2, INPP5D,
CYP1A1, BUB1B, TBX3, DNMT1, TRADD, AKT3, FEN1, RAP1A, STAT1, MEN1, MFN2, RIPK4, TNFSF10, OPA1, PHGDH, S1PR2, PRDX2, DNMT3B, STAT3, HSF4, EXT1, HDAC4, MAP3K5, ROCK1P1, JAK2,
MAP2K4, KLF2, IMMT, VHL, CCND1, LRP6, DDX19B, HRAS
